Organism: Xenopus laevis
Source: Alliance of Genome Resources disease annotations
Evidence codes: IEA electronic annotation

Associated genes (10):
- cxcl12.L (C-X-C motif chemokine ligand 12 L homeolog): marker via orthology, IEA based on CXCL12 (Hsa)
- cxcl12.S (C-X-C motif chemokine ligand 12 S homeolog): marker via orthology, IEA based on CXCL12 (Hsa)
- cxcr4.L (C-X-C motif chemokine receptor 4 L homeolog): marker via orthology, IEA based on CXCR4 (Hsa)
- cxcr4.S (C-X-C motif chemokine receptor 4 S homeolog): marker via orthology, IEA based on CXCR4 (Hsa)
- ercc5.L (excision repair cross-complementation group 5 L homeolog): implicated via orthology, IEA based on ERCC5 (Hsa)
- gpx1.L (glutathione peroxidase 1 L homeolog): implicated via orthology, IEA based on GPX1 (Hsa)
- gpx1.S (glutathione peroxidase 1 S homeolog): implicated via orthology, IEA based on GPX1 (Hsa)
- gstm1.S (glutathione S-transferase mu 1 S homeolog): implicated via orthology, IEA based on GSTM1 (Hsa)
- vegfa.L (vascular endothelial growth factor A L homeolog): marker via orthology, IEA based on VEGFA (Hsa)
- vegfa.S (vascular endothelial growth factor A S homeolog): marker via orthology, IEA based on VEGFA (Hsa)

Further genes annotated to more specific terms (50):
ackr3.L ackr3.S ada.2.S ada.L ada.S cat.2.L cat.2.S cat.3.L cat.3.S cat.L cdc73.L cdc73.S cdkn1a.L cdkn1a.S cttn.L cttn.S egfr.L egfr.S erbb2.L erbb2.S erbb3.L erbb3.S erbb4.L erbb4.S foxl2.L
foxl2.S kmt2c.L kmt2c.S map2k4.L map2k4.S mlh1.S mmp2.S msh2.L plcg1.L plcg1.S ptger2.L ptger2.S rela.L rela.S socs1.L socs1.S traf6.L traf6.S ubr5.L ubr5.S wrap53.L xdh.L xdh.S xrcc1.L xrcc1.S

Disease: larynx cancer
A respiratory system cancer that is located in the larynx.
Identifier: DOID:2596
Synonyms: laryngeal cancer; laryngeal cancers; larynx cancers; malignant laryngeal neoplasm
Parent terms: is a respiratory system cancer; is a Laryngeal Neoplasms
Child terms with annotated genes: glottis cancer (1); laryngeal carcinoma (53)
